presumptive rhombomere 3
Danio rerio, FishEnrichr library Anatomy GeneRIF Predicted zscore

Set type: genes predicted for the term from their co-expression with genes already linked to it

Genes (52):
- alcamb (activated leukocyte cell adhesion molecule b)
- boc (BOC cell adhesion associated, oncogene regulated)
- cdh11 (cadherin 11, type 2, OB-cadherin (osteoblast))
- cdh2 (cadherin 2, type 1, N-cadherin (neuronal))
- cdon (cell adhesion associated, oncogene regulated)
- cdx4 (caudal type homeobox 4)
- cemip2 (cell migration inducing hyaluronidase 2)
- crabp2a (cellular retinoic acid binding protein 2, a)
- dla (deltaA)
- dld (deltaD)
- dlx3b (distal-less homeobox 3b)
- dlx5a (distal-less homeobox 5a)
- epha4a (eph receptor A4a)
- fgf4 (fibroblast growth factor 4)
- foxc1a (forkhead box C1a)
- frem1b (Fras1 related extracellular matrix 1b)
- gbx2 (gastrulation brain homeobox 2)
- gli2a (GLI family zinc finger 2a)
- gli2b (GLI family zinc finger 2b)
- gpc4 (glypican 4)
- greb1 (growth regulating estrogen receptor binding 1)
- gsc (goosecoid)
- her8a (hairy-related 8a)
- hes3 (hes family bHLH transcription factor 3)
- hoxb1a (homeobox B1a)
- hoxd4a (homeobox D4a)
- ism1 (isthmin 1)
- lamb1a (laminin subunit beta 1a)
- mdka (midkine a)
- meox1 (mesenchyme homeobox 1)
- msgn1 (mesogenin 1)
- neurog1 (neurogenin 1)
- nkx2.7 (NK2 transcription factor related 7)
- notch3 (notch receptor 3)
- nrarpa (NOTCH regulated ankyrin repeat protein a)
- olig4 (oligodendrocyte transcription factor 4)
- pcdh18b (protocadherin 18b)
- rax (retina and anterior neural fold homeobox)
- ripply1 (ripply transcriptional repressor 1)
- sae1 (SUMO1 activating enzyme subunit 1)
- sec31a (SEC31 homolog A, COPII coat complex component)
- selenon (selenoprotein N)
- sfrp5 (secreted frizzled-related protein 5)
- smo (smoothened, frizzled class receptor)
- sox2 (SRY-box transcription factor 2)
- sox21a (SRY-box transcription factor 21a)
- sox32 (SRY-box transcription factor 32)
- twist2 (twist2)
- wls (Wnt ligand secretion mediator)
- wnt5b (wingless-type MMTV integration site family, member 5b)
- wnt8-2 (protein Wnt-8a ORF2)
- yap1 (Yes1 associated transcriptional regulator)
